Organism: Homo sapiens
Source: Enrichr library PFOCR Pathways 2023
Set type: genes read from a pathway figure of a published paper
Resource: https://pfocr.wikipathways.org/

Genes (9):
- IRS1 (insulin receptor substrate 1)
- PTEN (phosphatase and tensin homolog)
- MLST8 (MTOR associated protein MLST8)
- MTOR (mechanistic target of rapamycin kinase)
- PDK1 (pyruvate dehydrogenase kinase 1)
- TSC1 (TSC complex subunit 1)
- RHEB (Ras homolog, mTORC1 binding)
- TSC2 (TSC complex subunit 2)
- RICTOR (RPTOR independent companion of MTOR complex 2)

Set: PMC3718392 F1
Study: PMC3718392
